maintenance of ER location
Canis lupus familiaris, Gene Ontology annotations

Any process in which the endoplasmic reticulum is maintained in a specific location within a cell and prevented from moving elsewhere.

Identifier: GO:0051685
Synonyms: maintenance of endoplasmic reticulum localization
Parent terms: is a endoplasmic reticulum localization; is a maintenance of organelle location
Aspect: biological process
Evidence codes: IEA electronic annotation

Genes annotated directly (1):
- MYZAP (myocardial zonula adherens protein): involved in, IEA
